# Seckel syndrome 4

Organism: Danio rerio
Source: Alliance of Genome Resources disease annotations
Evidence codes: IEA electronic annotation

A Seckel syndrome that has material basis in homozygous mutation in the CENPJ gene on chromosome 13q12.

Associated genes (1):
- cpap (centrosome assembly and centriole elongation protein): implicated via orthology, IEA based on CPAP (Hsa)

Identifier: DOID:0070010
Synonyms: SCKL4
Parent terms: is a Seckel syndrome; is a intellectual disability; is a microcephaly; is a Fetal Growth Retardation; is a Dwarfism
